# protein localization to nuclear envelope

Organism: Homo sapiens
Source: miEAA, miRPathDB GO Biological process mature

microRNAs (1):
hsa-miR-203a-3p
